Organism: Mus musculus
Source: Enrichr library ESCAPE
Set type: gene sets from embryonic stem cell studies: binding targets, perturbation responses, interactions and screen hits
Resource: http://www.maayanlab.net/ESCAPE/

Up-regulated or higher (1032):
1700097N02Rik, 2200002D01Rik, 2210409E12Rik, 2310043M15Rik, 2410087M07Rik, 2410137M14Rik, 2410164B09Rik, 2500002B13Rik, 4930444M15Rik, 4930591A17Rik, 4933428G20Rik, 5430402O13Rik, 5730416F02Rik, 9130221H12Rik, 9930012K11Rik, Aard, Abcb6, Abcd3, Abhd1, Abi3, Abtb1, Acaa2, Acadm, Acads, Acbd4,
Accs, Acer2, Acot11, Acot7, Acot9, Acp6, Acp7, Acsbg3, Acss1, Actr1b, Ada, Adam15, Adamts4, Adap1, Adcy2, Adgre5, Adh5, Adipoq, Agfg1, Agpat1, Agpat2, Ahdc1, Ahnak, AI464131, Aifm2,
Aire, Ak1, Ak3, Ak7, Akr1c12, Aldh2, Aldh3a1, Aldh5a1, Aldoc, Alg9, Alox12, Alpk3, Amigo1, Amn, Ampd3, Amz1, Angptl4, Ankrd26, Ankrd33b, Ankrd34a, Ankzf1, Ano9, Anp32a, Anpep, Anxa1,
Anxa2, Anxa3, Aoah, Aoc3, Ap1m2, Ap2m1, Ap3b1, Ap4m1, Apbb2, Apcdd1, Hap1, Api5, Apoc4, Apod, Apoe, Apom, Aqp3, Arap3, Arhgap8, Arhgap9, Arhgdia, Arhgef10l, Arih2, Arl3, Arl5c,
Arvcf, As3mt, Asb8, Asic1, Ass1, Atg10, Atg14, Atosb, Atp10d, Atp1b1, Atp2a3, Atp6v0e2, Aurkc, Axl, B3galnt1, B3galt4, B4galnt4, B4galt1, Bahcc1, Baz1a, Bbs2, BC021614, BC032203, Bcat1, Bcl3,
Bdh2, Bhlhe40, Bicc1, Bmp4, Bmp8a, Bnipl, Brwd1, Bud31, C030013E06Rik, C130073F10Rik, C230096K16Rik, C2cd2l, C79127, C8g, Cabp4, Cabs1, Cacna2d2, Cacnb1, Calb2, Calcoco2, Calhm5, Camk1d, Camk2b, Capg, Capn2,
Capn5, Capn9, Catsperz, Cavin1, Cbln1, Ccdc106, Ccdc166, Ccdc88b, Cchcr1, Ccl25, Ccnd2, Ccnd3, Cct6b, Cd1d1, Cd55, Cd68, Cd9, Cdc42ep3, Cdh4, Cdyl2, Ceacam2, Ceacam20, Celf4, Cep57l1, Cfap20dc,
Cfap263, Cfap91, Chd5, Chek1, Chmp4c, Chrna9, Cirbp, Cish, Ciz1, Ckb, Ckmt1, CLCA4, Clcn2, Clcnka, Clcnkb, Clip4, Clmb, Clock, Clps, Cltb, Clu, Cmtm3, Cmtm7, Cngb1, Cnnm2,
Cntnap2, Cobl, Col26a1, Cox8c, Cpm, Cpne9, Cpxm1, Creb3l4, Crip1, Crtac1, Cry2, Cryab, Cryz, Csad, Csnk1e, Cspg5, Ctdsp2, Cth, Ctsf, CYHR1, Cyp11a1, Cyp2s1, Cystm1, Cyth4, D16Ertd472e,
Dact2, Dad1, Daglb, Dalrd3, Dazl, Dcbld1, Dcp2, Ddah1, Defa-rs2, Dennd2c, Deptor, Dis3l2, Dkk3, Dlgap3, Dmkn, Dmtn, Dnajb12, Dnajb13, Dnajc12, Dnajc21, Dnajc6, Dnd1, Dock6, Dpagt1, Dpm1,
Dpp4, Dpysl3, Dsg2, Dsp, Dtx1, Dusp1, Dusp9, Dysf, E2f2, Ebf1, Ebp, Ech1, Edn1, Eeig1, Efhd1, Egr1, Egr4, Ehd1, Ehmt2, Eid1, Eif2ak2, Elane, Elavl3, Ell3, Elovl6,
Emc9, Emp1, Endod1, Eno3, Enox1, Eomes, Epas1, Epb41l1, Epb41l4a, Epha2, Epha4, Ephx1, Epop, Eppk1, Eps8, Eras, Erc2, Ercc4, Esam, Esrrb, Esyt3, Etf1, Ets2, Etv4, Eva1a,
Evx1, Exoc3l, F2r, F2rl1, Fah, Fahd2a, Fam110d, Fam117b, Fam234b, Fam236e, Fam25a, Fam78a, Fbln1, Fbxo2, Fbxo24, Fbxo27, Fbxo44, Fbxo45, Fbxo6, Fbxw8, Fcgr2b, Fcgrt, Fdxr, Fermt2, Fetub,
Fgf10, Fgf4, Fgl1, Fig4, Fkbp6, Flnb, Flrt3, Fmn2, Fndc3b, Foxp4, Foxred1, Frmd4a, Frmd6, Frrs1, Fry, Fscn1, Fstl1, Fxyd4, Fxyd5, Fxyd6, Fyco1, Fzd5, G3bp1, G430095P16Rik, G6pc3,
Gabarapl2, Gad1, Gadd45b, Galnt10, Gas6, Gas7, Gata6, Gcat, Gcnt2, Gfod1, Gfpt2, Ggta1, Gins3, Gjb3, Glb1, Gli2, Glrx, Glul, Gm2a, Gna14, Gnai2, Gng13, Gngt2, Golga7, Gorasp2,
Gpa33, Gpr160, Gpr83, Gpx2, Grb7, Grhpr, Grm2, Grtp1, Gsta3, Gstt3, Gtf2a1, Gtsf1l, Guca1a, Gys1, H1f0, H2-L, H2-M5, H2-Q2, H2bc12, H2bc8, H6pd, Haghl, Hal, Hbegf, Hck,
Hdhd5, Hebp1, Hes1, Hexb, Hibadh, Higd1a, Hk1, Hmces, Hmg20a, Hopx, Hsd17b11, Hsd17b14, Hspb1, Hspb8, Htra1, Idh2, Ier3, Ifitm3, Igfbp7, Igip, Igsf21, Ilf3, Ing3, Inhbb, Inpp1,
Insig2, Ints10, Ippk, Iqce, Iqcf5, Irag2, Irak2, Irgq, Itga9, Itgal, Itgb5, Itgb7, Itpk1, Itpka, Ivd, Jakmip1, Jam2, Jup, Kank2, Kank4, Kat6b, Kcmf1, Kcnab3, Kcnh8, Kcnj12,
Kctd1, Kdelr3, Kdm2b, Kdm3a, Khnyn, Khsrp, Kif21b, Kif3c, Kifc3, Kirrel1, Sco1, Klf15, Klf2, Klf3, Klf4, Klf5, Klf8, Klhdc9, Klhl10, Klk6, Klrg2, Krt17, Krt42, Lama3, Lamc1,
Laptm5, Lasp1, Ldb1, Ldhal6b, Ldhc, Lefty2, Lgals3, Lgals7, Lgals9, LHFP, Limk2, Lims2, Litaf, Lmbr1, Lmna, Lnx2, Lrch1, Lrp2bp, Lrp4, Lrrc27, Lrrc61, Lrrn2, Lsm14b, Ltbp4, Lurap1l,
Luzp1, Ly6a, Lyrm9, Macroh2a1, Mad2l2, Magec2, Manba, Map2k3os, Map6, Map7, Mapkapk3, Mapkbp1, Mapt, Marchf2, Mars2, Matn1, Mavs, Mboat2, Mcm10, Mcm6, Mdh1, Megf11, Mettl27, Mfap5, Mfge8,
Mgat3, Mgmt, Mia, Mical1, Mindy1, Misp3, Mkrn2, Mmd2, Mmp17, Mnmip1, Mob1a, Mocs1, Mok, Mov10, Mpp7, Mras, Mrpl51, Ms4a6d, Msc, Mslnl, Mtcl3, Mterf2, Mtf2, Mtmr10, Mtss1,
Myadm, Myh14, Myl4, Myl7, Mylpf, Myo18a, Myo1b, Myo1f, Myo1g, Myo5c, Myof, Nab2, Nagk, Naif1, Naip3, Nanog, Napepld, Napsa, Ndrg1, Ndrg2, Nectin1, Nedd4l, Nek3, Nfatc2ip, Nfatc4,
Nfib, Nfic, Nfkbia, Ngfr, Nhsl3, Niban1, Niban2, Nid1, Nipal3, Nipsnap1, Nit1, Noct, Nod1, Nodal, Myc, Notch4, Notum, Nphp4, Nptx2, Nptxr, Nqo1, Nqo2, Nr0b1, Nr5a2, Nradd,
Nras, Nrros, Nsdhl, Nt5c3b, Ntn1, Ntn3, Oas1g, Ociad2, Olfr257, Olig1, Ooep, Oprl1, Or51ab3, Or8d4, Orc1, Osbpl2, Osr2, Otud7b, P3h4, Pak4, Palm3, Parp9, Patl2, Pax1, Pax8,
Pbld2, Pcdhgb2, Pcgf2, Pcolce, Pcolce2, Pcsk6, Pcyox1, Pcyt1b, Pde1b, Pde8a, Pdgfa, Pdlim5, Pepf, Perp, Pex11b, Pfkp, Pgam2, Pgc, Pgcka1, Pggt1b, Pgm3, Phf11d, Phlda1, Phlda2, Phldb1,
Pim1, Pim3, Piwil1, Pkd2l1, Pkp3, Pla1a, Plac8, Platr26, Plaur, Plcb3, Plcd3, Plec, Plek2, Plekha2, Plekha4, Plekhb1, Plekhf1, Plekhf2, Plekhh1, Plekhm1, Plod1, Pls1, Plscr1, Pltp, Plxdc1,
Pnp, Pnpla3, Pole4, Polr3gl, Porcn, Ppargc1b, Ppm1j, Ppm1l, Ppm1m, Ppp1r15a, Ppp1r18, Ppp1r1a, Ppp1r9b, Ppp2r2c, Ppp2r3c, Pramel12, Pramel13, Pramel6, Pramel7, Prdm16, Prdm9, Prelid2, Prickle3, Prkar2a, Prr13,
Prr5, Prrg2, Prss21, Prss35, Prss50, Prxl2b, Psmg4, Ptpn12, Pura, Pvr, Pwwp2b, Pxmp4, Tns1, Qprt, Rab11fip5, Rab26, Rab29, Rab38, Rab4a, Rab6b, Rab7, Rabac1, Rabepk, Ralbp1, Ranbp17,
Rap1gap, Rapgef3, Rarg, Rasa3, Rasgrp1, Rasgrp2, Rasip1, Rbbp9, Rbfa, Rbm20, Rcn3, Reep1, Reep4, Renbp, Retsat, Rfx2, Rhbg, Rhobtb1, Rhoc, Rhox10, Rhox2a, Rhox3a, Rhpn2, Ric8b, Rigi,
Rin3, Riok2, Ripk1, Ripk3, Ripor1, Ripply3, Rlig1, Rmnd5a, Rmnd5b, Rnf125, Rnf13, Rnf138, Rnf2, Rnf8, Rnpep, Robo4, Ror2, RP23-100C5.8, Rpap2, Rpl23, Rpp25, Rps6ka4, Rreb1, Rsu1, Rtn1,
Rusc2, Rwdd2a, Rxra, S100a10, S100a11, S100a6, Cabp1, Sall3, Sap30, Sapcd1, Sars1, Scarb2, Scd1, Scpro2, Scrn1, Sdhaf2, Sec14l1, Sema4a, Sema6c, Serpinb6c, Sertad1, Sesn1, Sfrp1, Sfxn3, Sgpp1,
Sh2b3, Sh3d19, Sh3gl2, Sh3pxd2a, Sh3rf2, Shf, Shisa2, Shmt2, Siae, Sigirr, Sipa1l2, Slamf9, Slc11a1, Slc12a8, Slc17a9, Slc18a1, Slc18b1, Slc25a12, Slc28a1, Slc29a3, Slc29a4, Slc2a1, Slc2a3, Slc2a8, Slc30a1,
Slc31a2, Slc37a4, Slc38a4, Slc38a5, Slc38a8, Slc39a11, Slc39a4, Slc44a4, Slc46a3, Slc47a1, Slc4a5, Slc51a, Slc52a3, Slc5a4a, Slc66a2, Slc66a3, Slc67a2, Slc6a6, Slc6a8, Slc7a4, Slc8b1, Slco4a1, Smc3, Smim14, Smpd2,
Smtnl2, Smyd4, Snap23, Snap29, Snx17, Soat2, Socs7, Sorl1, Sox15, Sparc, Spata6, Spats1, Spink2, Spon2, Spry4, Spryd4, Spsb1, Sptbn1, Srek1ip1, Srgn, Srxn1, Ssbp4, St6galnac4, Stac2, Stard8,
Stat6, Stk36, Stmn1, Stmn2, Stmn3, Stom, Stra8, Strn3, Stx8, Sult2b1, Sult6b1, Sun1, Susd4, Syngr1, Syngr2, Synpo2l, Tacc2, Tada3, Tagln2, Tamalin, Tbc1d22a, Tbc1d24, Tbx3, Tcea3, Tcf20,
Tcl1, Tctn3, Tdrp, Tekt1, Tenm4, Tesc, Tet2, Tfb2m, Tfcp2l1, TG(APOC1)3LMH, Tgfbi, Tgif1, Tgm1, Tgm2, Thtpa, Thy1, Tigar, Tjp3, Tk1, Tle5, Tle6, Tmc6, Tmem108, Tmem125, Tmem181a,
Tmem191, Tmem231, Tmem40, Tmem45a, Tmem45b, Tmem50b, Tmem64, Tmem79, Tmprss5, Tmsb10, Tmsb15l, Tnfrsf21, Tnfrsf25, Tnfsf13, Tob1, Tollip, Tor4a, Tpmt, Tppp3, Traf3, Traf3ip2, Trappc6b, Tril, Trim2, Trim8,
Triml1, Triqk, Trps1, Tsc22d1, Tsks, Tspan3, Tspan32, Tst, Ttc39b, Tub, Tuba3a, Tubb2b, Tulp2, Txnip, Uap1l1, Ubald2, Ube2dnl1, Ube2q2, Ubxn2a, Upk3b, Urah, Urml, Usp48, Vamp8, Vangl1,
Vash1, Vegfa, Vgll3, Vgll4, Vill, Vkorc1, Vsig2, Vstm2l, Vti1a, Vwf, Was, Wasf2, Wdr45, Wdr6, Wdsub1, Wdtc1, Wfdc15a, Wfdc2, Wwtr1, X99384, Xlr3a, Xlr4b, Xrcc2, Ybx3, Yipf3,
Zbtb24, Zbtb32, Zbtb38, Zbtb43, Zbtb7a, Zbtb7c, Zbtb8b, Zc3hav1l, Zcchc18, Zcchc24, Zdhhc15, Zfp277, Zfp286, Zfp296, Zfp42, Zfp423, Zfp459, Zfp473, Zfp516, Zfp536, Zfp57, Zfp595, Zfp704, Zfp78, Zfp809,
Zfp97, Zic3, Zkscan14, Zmat4, Zmiz1, Zp3, Zscan5b

Down-regulated or lower (822):
1110001M07Rik, 1110002L01Rik, 1110004M10Rik, 1110006E14RIK, 1110019D14Rik, 1110065P20Rik, 1700042O10Rik, 1700056N10Rik, 2010004M13Rik, 2010204K13Rik, 2410021H03Rik, 2410039M03Rik, 2600010L24Rik, 2610005L07Rik, 2610008G14Rik, 2610012C04Rik, 2610042L04Rik, 2700078K13Rik, 2810404I24Rik, 2810455D13Rik, 2900011L18Rik, 3021401N23Rik, 4432414F05Rik, 4632427E13Rik, 4732423E21Rik,
4833414E09Rik, 4833420G17Rik, 4930447C04Rik, 4930503L19Rik, 4930555G01Rik, 4930558N01Rik, 4932412D23Rik, 4933411D12Rik, 4933411K05Rik, 5033425G24Rik, 5230400M03Rik, 5330431K02Rik, 5430405H02Rik, 5430406J06Rik, 5430411C19Rik, 5730433N10Rik, 5830469G19Rik, 5930436O19Rik, 6030458C11Rik, 6720418B01Rik, 6720460K10Rik, 8030479D07Rik, 9030419F21Rik, 9130020K20Rik, 9130221J17Rik,
9430013L17Rik, 9430014F16Rik, 9430081H08Rik, 9430088B20Rik, 9530006C21Rik, 9530082P21Rik, 9630002A11Rik, 9630029G12Rik, 9930031P18Rik, A130010C12Rik, A430061O12Rik, A430102J17Rik, A430103D13Rik, A630078A22Rik, A830021K08Rik, A930009K04Rik, A930026C06Rik, ABP1, Acsl4, Acsl5, Acta2, Actn2, Actr2, Adam4, Adamtsl1,
Adar, Adgrv1, Adk, Aftph, Aggf1, Aif1l, Akap11, Aktip, Alkbh8, Ammecr1, Amotl1, Ank2, Ankrd50, Apoa2, Appl1, Aqr, Arfgef2, Arhgef2, Arhgef26, Arih1, Arl4c, Arln, Armcx4, Asphd2, Asxl1,
Asxl3, Atg16l2, Atp1a4, Atxn1l, Atxn7, Auts2, B230208H11Rik, B230327D02Rik, B230340J04Rik, B3galt1, B430203I24Rik, B830012L14Rik, B930046C15Rik, Bag2, Bbip1, BC017612, BC024659, BC025031, BC050254, BC061212, Bcl11a, Bcl11b, Bcl2, Bcl9, Bdp1,
Bicd1, Bltp1, Bmerb1, Bmpr2, Braf-rs1, Brsk2, Bst2, Btbd7, Bub3, C030034I22Rik, C1galt1, C230075M21RIK, C230098O21Rik, C330018D20Rik, C330024D21Rik, Ca2, Ca3, Ca4, Cachd1, Cacna2d1, Cald1, Camkv, Ccdc86, Ccn1, Ccng1,
Ccnl1, Ccno, Cd109, Cd276, Cd59b, Cdc73, Cdk5r1, Cdk7, Ceacam1, Cebpb, Cecr2, Celf2, Cemip2, Cep20, Cgn, Cgnl1, Chd7, Chd9, Chic1, Chst1, Chst15, Chst7, Cidea, Cinp, Cldn5,
Cln6, Cmip, Cnih4, Cnksr3, Cnn2, Cnot6, Cnot6l, Cnpy1, Cntf, Commd6, Cop1, Cort, Cpeb1, Cpsf4l, Cpsf6, Crabp2, Crct1, Crem, Csn3, Cwf19l2, Cxcl12, Cybrd1, Cyp1b1, Cyp3a13, Cyria,
D030028M11Rik, D030063B19, D10Bwg1070e, D230015J17Rik, D230050J18Rik, D530037H12Rik, D630012G11Rik, D730045B01Rik, D930017J03Rik, D930043N17Rik, Ddhd2, Ddx23, Dgkd, Dguok, Dhrs13os, Dlc1, Dll1, Dll3, Dlst, Dnai1, Dnajb6, Dnajb9, Dnajc10, Dnajc27, Dnmt3b,
Dock5, Dpf2, Dpp8, Dppa3, Dtl, Dtna, Dusp4, Dut, DUXBL, E030022I16Rik, E130014H10Rik, E230008O15Rik, E230012J19Rik, E230020D15Rik, E2f7, E330018D03RIK, E330024J20Rik, E430026H10Rik, Edn2, Eeig2, Efl1, Eif4b, Eif5a, Elavl2, Elk4,
Eml1, Emp3, En1, En2, Enpp2, Enpp3, Epb41, Epb41l2, Epb41l5, Epdr1, Epha1, Epha8, Eps15, Erdr1x, Erfe, Esrp1, Etnk1, Etohd2, Etv2, Exoc4, Exoc6, F830028O17RIK, Fads2, Fam13b, Fam171b,
Far1, Farp1, Fastk, Fbxw17, Fdps, Fgd1, Fgd4, Fgf5, Fgfbp1, Fgfr2, Fgr, Firre, Flywch2, Fmnl2, Foxd4, Foxk2, Frem2, Frmd4b, Frmd5, Fzd1, Fzd6, Fzd7, Gabpb2, Gadd45a, Gadd45g,
Galnt1, Gap43, Gbx2, Gcm2, Gcnt1, Gde1, Gfpt1, Gfra1, Gfra3, Gimap9, Git2, Glod5, Gm10413, Gnas, Gnb4, Gpc3, Gpr85, Gps1, Gpsm1, Grb10, Grm6, Gsdme, Gspt2, Gtf2i, Gucy2g,
H13, Hacd1, Has2, Hes6, Hgs, Hip1, Hipk1, Hjurp, Hmgn5, Hmgxb3, Homer3, Hook3, Hoxa1, Hoxb13, Hps5, Hs3st3b1, Hs6st2, Ide, Idh3a, Igdcc4, Igf2bp3, Igsf1, Igsf10, Il33, Il3ra,
Inip, Insm1, Intu, Ipo5, Iqgap1, Irf1, Irf2bp2, Irgm1, Irx5, Itpr1, Jag2, Jund, Katnbl1, Kcnh1, Kcnk1, Kctd15, Kdm1b, Khdc3, Khdc4, Khdrbs3, Kif13a, Kif1c, Kif21a, Klc1, Klf7,
Klhl21, Klhl8, Krit1, Krt12, L3mbtl3, Lamp2, Larp1, Larp4, Larp7, Lbh, Ldhb, Lef1, Lhpp, Lifr, Lima1, Limch1, Lin28b, Tgs1, Lix1, Lmo4, Lmo7, Lockd, Lpar4, Lpgat1, Lrig3,
Lrp2, Lrp8, Lrrc15, Lrrk2, Lsm6, Lt1, Ltap1, Luc7l2, Magi1, Maml2, Man2a1, Map7d3, Mapk12, Mapk8, Mapkapk2, Marchf5, Marchf7, Marf1, Mark3, Mat2b, Matcap2, Matn2, Matr3, Mdm4, Med28,
Meg3, Mettl1, Mettl16, Mfap3l, Mfsd2a, Miat, Mical2, Micall1, Mid1ip1, Mier1, Miga1, Mir17hg, Mir615, Mis12, Mis18a, Mix23, Mmp23, Mmp25, Mpg, Mrc2, Mrpl15, Mrpl3, Ms4a10, Msh6, Msl2,
Mtch1, Mtdh, Mtif3, Mtx3, Mycbp, Mycl, Myl9, Myo5a, Nav1, Ncapg, Nckap1, Ndn, Ndufab1, Neurod1, Nfatc3, Nfkbiz, Nhlrc3, Nhsl1, Nin, Nipa2, Nipsnap2, Nisch, Nme5, Nmt2, Notch3,
Nprl3, Nr2c2ap, Nr6a1, Nrk, Nsd1, Nsd2, Nsmaf, Nsmf, Nucks1, Nudt11, Nudt15, Nxn, Obsl1, Odf2, Or14a260, Otud4, Otx2, Pard6a, Parp12, Pbrm1, Pbx1, Pbx3, Pcbd2, Pcdh1, Pcnp,
Pcsk4, Pcsk9, Pcyox1l, Pde7a, Pdk4, Pdpn, Pds5a, Pdzrn3, Per1, Per2, Per3, Pgap1, Pgrmc2, Phf12, Phf20l1, Phip, Pigm, Pik3r1, Pik3r3, Pip4p2, Pkdcc, Pkn1, Pkn2, Pla2g12a, Plaa,
Plcd1, Plcg2, Plcxd1, Plekha1, Plet1, Pls3, Plxdc2, Plxna2, Pm20d2, Pnlip, Pole3, Polr1b, Polr3a, Pon2, Pop1, Pou3f1, Ppig, Ppm1h, Ppp1r16b, Ppp3ca, Ppp4r4, Prickle1, Prkar2b, Prnp, Prom1,
Prox1, Prtg, Psors1c2, Ptbp2, Ptch1, Pten, Ptpn14, Ptpn18, Ptpn21, Ptprg, Ptprs, Pus3, Pxdn, Rab14, Rab22a, Rab28, Rab33b, Rabl3, Rad51ap1, Rai1, Rai14, Ralgps2, Ramp3, Rap1gds1, Rapgef5,
Rasl11b, Rb1, Rbm3, Rbmxl1, Rdh10, Rgma, Rgp1, Rhbdd2, Rhob, Rhobtb3, Rhod, Rhox8, Rian, Ric1, Rimklb, Rims2, Rlim, Rnf121, Rnf135, Rnf170, Snurf, Rnmt, Ro60, Rock1, Ror1,
Rp2, Rpl5, Rps19, Rps6kl1, Rragd, Rtl1, Ryr2, Sall2, Satb1, Sbk1, Sbno1, Scaf4, Scai, Sct, Selenop, Sema3e, Sema3f, Sema6a, Septin3, Serinc5, Serpine2, Serping1, Serpinh1, Sertad4, Sesn3,
Sestd1, Setd1a, Setd3, Setd7, Sfi1, Sfmbt2, Sfpq, Sfswap, Sftpd, Sgcb, Sh3gl3, Sh3kbp1, Sirpa, Skil, Slain1, Slc15a2, Slc22a23, Slc25a19, Slc25a4, Slc27a2, Slc30a2, Slc39a9, Slc40a1, Slc43a1, Slc4a3,
Slc4a7, Slc5a5, Slc6a9, Slc9a7, Slc9a8, Sltm, Smarca1, Smg1, Sms, Snhg14, Snhg7, Snhg8, Snord123, Snord22, Snx12, Soat1, Socs5, Sorbs1, Sox11, Sox13, Sox21, Sp8, Spag9, Spata45, Spef1l,
Spin1, Spring1, Spsb4, Sptb, Sptbn2, Spx, Srf, Srr, Srrd, Srrm2, Srsf12, Ssb, Ssbp1, Ssbp2, St3gal5, Stag2, Star, Stc2, Stim1, Stk11ip, Stk17b, Stx3, Stxbp5, Sulf1, Susd2,
Suv39h1, Sv2a, Svip, Svop, Syngr3, Synm, Syt11, Taf13, Taf1d, Taf5, Tafa4, Tagln3, Tbc1d23, Tbc1d9, Tbx4, Tcpm1, Tead1, Tef, Tfap2c, Tfdp2, Tgfbr3, Thap2, Thbs2, Thbs3, Thumpd2,
Tia1, Tic1, Tm9sf3, Tm9sf4, Tmem131l, Tmem254, Tmem47, Tmem54, Tmem80, Tmem98, Tmx4, Tnfrsf19, Tnfsf11, Tnnt1, Tomm70a, Top2b, Tox3, Tpgs2, Tra2a, Traf4, Trh, Trim36, Trio, Tro, Trp53i11,
Trp53rkb, Tspan2, Tspan7, Tspoap1, Tsr2, Tsr3, Ttbk1, Ttc14, Ttc19, Ttn, Ttpal, Tut4, Txnl1, Txnrd2, Tyro3, Uaca, Ubald1, Ube2b, Ube2e1, Ube2e2, Ube2g1, Ube2j1, Ugt8a, Unc45b, Upp1,
Urb1, Urgcp, Usp44, Usp53, Utrn, Vamp3, Vamp4, Vezf1, Vrtn, Vwa2, Vwa8, Wapl, Wdr36, Wdr47, Wnk3, Wnk4, Wnt5a, Wt1, Xpc, Xpo5, Xpo6, Xrn2, Zbtb18, Zbtb40, Zc3h12b,
Zdhhc2, Zer1, Zfhx3, Zfp125, Zfp184, Zfp26, Zfp266, Zfp346, Zfp467, Zfp654, Zfp692, Zfp763, Zfp770, Zfp933, Zfpm2, Zgrf1, Zic2, Znrf2, Zranb2, Zswim6, Zup1, Zyx

Gene list: KLF4-18264089
Study: PMID:18264089
